Myxococcus xanthus DK 1622: curated Gene Ontology annotations
Source: UniProt-GOA
Evidence codes: EXP inferred from experiment; IDA direct assay; IMP mutant phenotype; IPI physical interaction; ISS sequence or structural similarity

SOS response (biological process, GO:0009432)
- recA (Protein RecA): involved in, EXP PMID:12864858

bacterial-type flagellum-dependent swarming motility (biological process, GO:0071978)
- frzE (histidine kinase): involved in, IMP PMID:21856842

cell motility (biological process, GO:0048870)
- clpC (Clp R domain-containing protein): involved in, IMP PMID:22287524

glycerol metabolic process (biological process, GO:0006071)
- glpK (Glycerol kinase): involved in, ISS

negative regulation of DNA-templated transcription (biological process, GO:0045892)
- lexA (LexA repressor): involved in, EXP PMID:12864858

regulation of gene expression (biological process, GO:0010468)
- nla19 (Sigma-54 dependent DNA-binding response regulator Nla19): involved in, IMP PMID:16484184

regulation of protein localization (biological process, GO:0032880)
- mglA (Mutual gliding-motility protein MglA): involved in, IMP PMID:17932488

regulation of reproductive fruiting body development (biological process, GO:0031155)
- MXAN_2252 (Arginine kinase): involved in, IMP PMID:22389486

regulation of sporulation (biological process, GO:0043937)
- actB (Sigma-54 activator protein ActB): involved in, IMP PMID:11359579

response to starvation (biological process, GO:0042594)
- actB: involved in, IMP PMID:11359579

supramolecular fiber organization (biological process, GO:0097435)
- clpC: involved in, IMP PMID:22287524

CTPase activity (molecular function, GO:0043273)
- parB (Chromosome-partitioning protein ParB): enables, EXP PMID:31835030; enables, EXP PMID:34562373

DNA-binding transcription activator activity (molecular function, GO:0001216)
- fruA (FruA protein): enables, IPI with RefSeq:NC_008095.1 PMID:16040607

DNA-binding transcription repressor activity (molecular function, GO:0001217)
- lexA: enables, IPI with RefSeq:NC_008095.1 PMID:12864858; enables, IMP PMID:12864858

L-tryptophan 2,3-dioxygenase activity (molecular function, GO:0004833)
- kynA (Tryptophan 2,3-dioxygenase): enables, ISS

aspartic-type endopeptidase activity (molecular function, GO:0004190)
- pilD (Prepilin leader peptidase/N-methyltransferase): enables, ISS

cardiolipin dehydrogenase (NAD+) activity (molecular function, GO:0160241)
- socA (Ketoreductase domain-containing protein): enables, IDA PMID:26338420
- csgA (CsgA protein): enables, IDA PMID:26338420

glycerol kinase activity (molecular function, GO:0004370)
- glpK: enables, ISS

heme binding (molecular function, GO:0020037)
- kynA: enables, ISS

identical protein binding (molecular function, GO:0042802)
- MXAN_7206 (histidine kinase): enables, IPI with UniProtKB:Q1CWA4 PMID:18442170

phosphatidylglycerol dehydrogenase (NAD+) activity (molecular function, GO:0160242)
- socA: enables, IDA PMID:26338420
- csgA: enables, IDA PMID:26338420

protein binding (molecular function, GO:0005515)
- MXAN_5211 (histidine kinase): enables, IPI with UniProtKB:Q1D948 PMID:18442170
- MXAN_7206: enables, IPI with UniProtKB:Q1D1K8 PMID:18442170; enables, IPI with UniProtKB:Q1D948 PMID:18442170; enables, IPI with UniProtKB:Q1DBP2 PMID:18442170
- difD (Response regulatory domain-containing protein): enables, IPI with UniProtKB:Q1CXR4 PMID:15870463
- phoP2 (DNA-binding response regulator PhoP2): enables, IPI with UniProtKB:Q1D948 PMID:18442170
- MXAN_6688 (histidine kinase): enables, IPI with UniProtKB:Q1CVV2 PMID:18442170
- sdeK (histidine kinase): enables, IPI with UniProtKB:Q1D948 PMID:18442170
- difE (Chemotaxis protein CheA): enables, IPI with UniProtKB:Q1CXR2 PMID:15870463; enables, IPI with UniProtKB:Q1CXR3 PMID:15870463
- MXAN_0459 (histidine kinase): enables, IPI with UniProtKB:Q1DF43 PMID:18442170
- MXAN_7059 (histidine kinase): enables, IPI with UniProtKB:Q1D8M1 PMID:18442170; enables, IPI with UniProtKB:Q1D948 PMID:18442170
- MXAN_0460 (Response regulatory domain-containing protein): enables, IPI with UniProtKB:Q1DF42 PMID:18442170; enables, IPI with UniProtKB:Q1DF44 PMID:18442170
- difC (CheW-like domain-containing protein): enables, IPI with UniProtKB:Q1CXR4 PMID:15870463
- MXAN_1679 (histidine kinase): enables, IPI with UniProtKB:Q1CWA4 PMID:18442170
- pilS (histidine kinase): enables, IPI with UniProtKB:Q1CWW4 PMID:18442170
- MXAN_2606 (histidine kinase): enables, IPI with UniProtKB:Q1CWA4 PMID:18442170; enables, IPI with UniProtKB:Q1CWQ1 PMID:18442170; enables, IPI with UniProtKB:Q1CYI5 PMID:18442170
- MXAN_0461 (histidine kinase): enables, IPI with UniProtKB:Q1DF43 PMID:18442170
- MXAN_5314 (histidine kinase): enables, IPI with UniProtKB:Q1CWA4 PMID:18442170
- phoR3 (histidine kinase): enables, IPI with UniProtKB:Q1D948 PMID:18442170
- mglB (Roadblock/LAMTOR2 domain-containing protein): enables, IPI with UniProtKB:Q1DB04 PMID:20543819
- frzCD (Methyl-accepting transducer domain-containing protein): enables, IPI with UniProtKB:Q1D823 (occurs in cell pole) PMID:19400788
- mglA: enables, IPI with UniProtKB:Q1DB03 PMID:20543819
- MXAN_2785 (histidine kinase): enables, IPI with UniProtKB:Q1CWQ1 PMID:18442170; enables, IPI with UniProtKB:Q1D948 PMID:18442170
- MXAN_7363 (histidine kinase): enables, IPI with UniProtKB:Q1CXR8 PMID:18442170
- aglZ (Adventurous-gliding motility protein Z): enables, IPI with UniProtKB:Q1D4V7 (occurs in cell pole) PMID:19400788
- asgD (histidine kinase): enables, IPI with UniProtKB:Q1D0A1 PMID:18442170

transcription cis-regulatory region binding (molecular function, GO:0000976)
- lexA: enables, IPI with RefSeq:NC_008095.1 PMID:12864858; enables, IMP PMID:12864858
- fruA: enables, IPI with RefSeq:NC_008095.1 PMID:16040607

cytoplasm (cellular component, GO:0005737)
- parB: located in, EXP PMID:31835030; located in, EXP PMID:24466283; located in, EXP PMID:34562373
- pilB (Type IV pilus assembly ATPase PilB): located in, EXP PMID:18223089
- popD (PopC secretion inhibitor): located in, EXP PMID:22404381
- parA (Chromosome partitioning protein ParA): located in, EXP PMID:24466283; located in, EXP PMID:29180656
- padC (ParBC domain-containing protein): located in, EXP PMID:29180656; located in, EXP PMID:32738827
- smc (Chromosome partition protein Smc): located in, EXP PMID:32738827
- popC (Subtilisin-like protease PopC): located in, EXP PMID:22404381; located in, EXP PMID:18854146

encapsulin nanocompartment (cellular component, GO:0140737)
- encD (Encapsulin nanocompartment cargo protein EncD): located in, IDA PMID:25024436
- encA (Type 1 encapsulin shell protein EncA): located in, IDA PMID:25024436; located in, EXP PMID:31194509
- encB (Encapsulin nanocompartment cargo protein EncB): located in, IDA PMID:25024436
- encC (Encapsulin nanocompartment cargo protein EncC): located in, IDA PMID:25024436

extracellular region (cellular component, GO:0005576)
- popC: located in, EXP PMID:30911012; located in, EXP PMID:18854146

membrane (cellular component, GO:0016020)
- pilA (Type IV major pilin protein PilA): located in, EXP PMID:20444090

periplasmic space (cellular component, GO:0042597)
- popC: located in, EXP PMID:30911012

plasma membrane (cellular component, GO:0005886)
- pilC (Type IV pilus assembly protein PilC): located in, EXP PMID:26851283
- pilD: located in, ISS

protein-DNA complex (cellular component, GO:0032993)
- lexA: part of, IPI with RefSeq:NC_008095.1 PMID:12864858; part of, IMP PMID:12864858
- fruA: part of, IPI with RefSeq:NC_008095.1 PMID:16040607
